small GTPase-mediated signal transduction
Bos taurus, Gene Ontology annotations

An intracellular signaling cassette in which a small monomeric GTPase relays a signal.

Identifier: GO:0007264
Synonyms: small GTPase mediated signal transduction
Parent terms: is a intracellular signaling cassette
Child terms with annotated genes: Ras protein signal transduction (30); Rho protein signal transduction (30); Rac protein signal transduction (8); Rab protein signal transduction (13); Ral protein signal transduction (2); Rap protein signal transduction (13)
Aspect: biological process
Evidence codes: IBA biological aspect of ancestor; IEA electronic annotation; ISS sequence or structural similarity

Genes annotated directly (3):
- ARHGEF18 (Rho/Rac guanine nucleotide exchange factor 18): involved in, IEA; IBA
- ARL3 (ADP ribosylation factor like GTPase 3): involved in, ISS
- NUCB1 (nucleobindin 1): involved in, ISS

Genes annotated directly: involved in, IEA (55):
- DOCK1 (dedicator of cytokinesis 1)
- RAPGEF1 (Rap guanine nucleotide exchange factor 1)
- RAPGEF6 (Rap guanine nucleotide exchange factor 6)
- RASGRP2 (RAS guanyl releasing protein 2)
- RAPGEF4 (Rap guanine nucleotide exchange factor 4)
- SOS1 (SOS Ras/Rac guanine nucleotide exchange factor 1)
- TIAM1 (TIAM Rac1 associated GEF 1)
- DOCK2 (dedicator of cytokinesis 2)
- RASGRP3 (RAS guanyl releasing protein 3)
- RASGEF1A (RasGEF domain family member 1A)
- CCDC88A (coiled-coil domain containing 88A)
- HACD3 (3-hydroxyacyl-CoA dehydratase 3)
- DOCK10 (dedicator of cytokinesis 10)
- DOCK3 (dedicator of cytokinesis 3)
- CHM (CHM Rab escort protein)
- RAC1 (Rac family small GTPase 1)
- RASGEF1B (RasGEF domain family member 1B)
- DOCK11 (dedicator of cytokinesis 11)
- RASGRF1 (Ras protein specific guanine nucleotide releasing factor 1)
- DOCK9 (dedicator of cytokinesis 9)
- RALGPS1 (Ral GEF with PH domain and SH3 binding motif 1)
- BCAR3 (BCAR3 adaptor protein, NSP family member)
- TIAM2 (TIAM Rac1 associated GEF 2)
- RALGDS (ral guanine nucleotide dissociation stimulator)
- RAPGEF5 (Rap guanine nucleotide exchange factor 5)
- MFHAS1 (multifunctional ROCO family signaling regulator 1)
- RALGPS2 (Ral GEF with PH domain and SH3 binding motif 2)
- DOCK6 (dedicator of cytokinesis 6)
- GDI2 (GDP dissociation inhibitor 2)
- PLCE1 (phospholipase C epsilon 1)
- RALBP1 (ralA binding protein 1)
- RGL2 (ral guanine nucleotide dissociation stimulator like 2)
- LRRK1 (leucine rich repeat kinase 1)
- DOCK4 (dedicator of cytokinesis 4)
- RASGEF1C (RasGEF domain family member 1C)
- RASGRP4 (RAS guanyl releasing protein 4)
- CHML (CHM like Rab escort protein)
- DAPK1 (death associated protein kinase 1)
- RGL1 (ral guanine nucleotide dissociation stimulator like 1)
- DOCK5 (dedicator of cytokinesis 5)
- DVL2 (dishevelled segment polarity protein 2)
- RAPGEF3 (Rap guanine nucleotide exchange factor 3)
- DOCK7 (dedicator of cytokinesis 7)
- ARHGAP18 (Rho GTPase activating protein 18)
- SH2D3C (SH2 domain containing 3C)
- KNDC1 (kinase non-catalytic C-lobe domain containing 1)
- SH2D3A (SH2 domain containing 3A)
- RASGRF2 (Ras protein specific guanine nucleotide releasing factor 2)
- DOCK8 (dedicator of cytokinesis 8)
- RAPGEFL1 (Rap guanine nucleotide exchange factor like 1)
- RABIF (RAB interacting factor)
- RAPGEF2 (Rap guanine nucleotide exchange factor 2)
- RASGRP1 (RAS guanyl releasing protein 1)
- LRRK2 (leucine rich repeat kinase 2)
- GDI1 (GDP dissociation inhibitor 1)

Genes annotated directly: involved in, IBA (11):
ARHGAP27 G3N118 ARHGAP1 ARHGAP9 VAV1 RHEB RHEBL1 ARHGAP30 ARHGAP15 RASL12 DIRAS2

Further genes annotated to more specific terms (76):
A0A3Q1NCE9, ADGRG1, AGTR1, AIF1, ARHGAP35, ARHGAP5, ARHGDIA, ARHGDIB, ARHGDIG, ARHGEF11, ARHGEF12, BCL6, CCNA2, CDC42EP1, CDC42EP2, CDC42EP4, CDC42EP5, CDKN1A, CDKN2A, CTNNAL1, CYFIP1, DOK1, DOK2, DOK3, EPS8,
EPS8L2, EPS8L3, GARRE1, GNA12, GNA13, GRAP, GRB2, HRAS, KRAS, KSR1, KSR2, LOC789148, MAPKAPK5, NCKAP1, NGFR, NISCH, NKIRAS1, PHACTR4, RAB12, RAB15, RAB21, RAB30, RAB33A, RAB33B, RAB39A,
RAB39B, RAB4A, RAB4B, RAB9A, RAB9B, RACGAP1, RAF1, RALGAPB, RAP1A, RAP1B, RAP2A, RAP2B, RAP2C, RASSF1, RB1, RERG, RHOA, RHOT2, RIPOR1, RIT1, ROCK1, ROCK2, RTKN, SGSM3, USP50,
WAS
